# trachomatis

Organism: Homo sapiens
Source: Harmonizome dataset GeneRIF Biological Term Annotations
Set type: biological term
Association: gene-biological term associations from literature-supported statements describing functions of genes
Measurement: association by literature curation

Genes (54):
ABCA1, ABI1, ABL1, ACO1, ACTR2, ACTR3, ADORA2B, AKT1, APOE, BAD, BAK1, BAX, BBC3, BCL2L11, BICD1, CASP1, CCR5, CD14, CD1D, CERT1, CFTR, CXCL13, CXCL8, FABP1, FGF2,
GBF1, HMGB1, HSPD1, IFNG, IL10, IL18, JUN, LMAN1, MEN1, MICA, MIR146A, NECTIN1, NLRP3, NOD1, NOS2, P2RX4, PDGFRB, PIN1, PROKR2, RAB4A, RAF1, RIPK2, SLC18A1, SLPI, TLR1,
TLR2, TLR4, TNF, WASF2
